Organism: Homo sapiens
Source: Harmonizome dataset Heiser et al., PNAS, 2011 Cell Line Gene Expression Profiles (part 2 of 2)
Set type: cell line
Association: gene-cell line associations by differential expression of gene across cell lines
Measurement: gene expression by microarray

Low expression, continued:
DEFB104A NTNG2 ZDHHC18 GUCA2B FAM47A GFRA2 METTL6 ZNF354C WNK4 OSBPL11 ADAT1 CTAGE6 EDC4 SIRPB1 ATP11B H3-4 NANOS3 DRC7 E2F4 HSD17B1 PUM1 CYGB UBTD1 FGF5 CNR2
RCBTB1 LYPD2 CCDC122 CCL13 ASMT CIDEB OR56A4 OR10R3P NLRP6 OR3A3 ZSCAN1 RNF2 CDK2AP1 PCDHGA1 CTRB1 HERPUD2 MAST2 GJC1 FAM3A NKIRAS2 RPN1 BRCA1 MIOX SLC25A40 ASB13
OR10A5 SCT TBX5 GTF2I DHX36 RUNX3 DBR1 MTCP1 SMCR8 OR11H1 TFDP2 C1RL HMGN3 SH2D4B OR6B2 SLC7A6OS CCDC102A CLCN6 REG1A ZNF264 SGO1 MBNL3 MBNL1 ACRBP GINS4
GRAMD1C LRRTM1 SNTB2 PKMYT1 PSRC1 HS3ST6 PCDHB14 CCR10 ASGR1 NPFFR1 TBPL2 NKX3-2 TUBG1 SLC30A4 ETV2 LIMK1 TEKT4 GLDC POM121 B3GALT6 SCRN2 CIAO2B ACOT7 SMC4 CACNB1
CSN2 OR7C1 DIAPH3 POU6F2 CST9 ZWILCH HCFC1R1 IFNK RSRC1 TEX28 TIGD7 PSMB10 SHMT1 MAPK11 UNC13A NFAT5 MARCHF8 ACTN1 BRF2 ATF2 SLC45A2 CYP26A1 IGLV8-61 CDH24 IGKV2-24
RECQL FRMD5 ACOT6 CHCHD6 ACTN4 CYCSP52 EMILIN3 UGT2A3 DBF4 FBXO31 ARL13A MEOX1 UBE4B STK32A TAS1R3 E2F1 EZH1 ABHD10 SCRT1 SLC25A41 WWTR1 HSPBAP1 OR10J1 SH3GL2 LRRC58
SOCS7 SPANXN1 LY6G6E DEFB114 CETP CD300LF RSBN1L TBL1Y TSPAN7 ARRDC5 NRM CNTNAP1 DPPA3 RAD51AP1 SDF4 MT2A CDC27 FLYWCH1 MAGEE2 FKBP1B POR PPARA SCARF2 USP31 NEIL1
AGRN CBX7 APOBEC1 AMT AQP12A LOH12CR2 IL11 FABP3 SPC24 ATP2B3 USP35 GSTA2 GPR26 OR7E19P GNG12 SSTR5 GNLY PLEKHM2 KIAA2013 DDHD2 FREM1 H2BC6 NXT1 CRYAA FGF8
ZDHHC19 OSBPL6 IGKC DLGAP4 SKAP2 CIT MAPRE1 RNF6 ANKRD11 DYNC1LI2 IL27 PAGE5 SNX17 ABHD12B SMR3B KIF1C RECQL4 SYNPO BBS12 TREML1 RALY UNCX PAFAH1B1 AKAP11 AKR7A2
SLC38A2 SUCNR1 IGLV2-11 ESPNL CREG2 DRD5P1 NEFL CTSB FIGN PPP1R8 TRIM16L CNOT1 COL2A1 SNX11 IGHG2 RNF167 VEGFD SERTAD4 LYSMD2 NXF2 FOXH1 GBP5 COASY EFNA2 USP10
NIT1 CEP70 POMP CYB5B CTCF EIF4H HMX3 SLC2A4RG EMID1 H2BW1 MS4A1 BTK RFC3 OTUD3 MED9 NEUROD1 EBI3 CBFB OGG1 CD84 SLC22A6 OR10P1 SUMO3 S100A6 RP2
ARSF SLC25A15 OR8B2 VHLL HOXA13 ATP2B4 SPDYC PIMREG FCAR ATP6V0A1 CCL19 LIPM WSCD1 GAL3ST3 EGLN2 KCNT1 RNASEH2C TMEM160 SLC35D2 ANGPTL2 ANXA11 ZNF416 NFATC3 ZNF738 IGSF9B
SYN1 FRMD1 RBL2 C1QL4 WIPF2 SLC36A3 PTPN21 MEIG1 TXNL4B UBE2M ACTL7A DPF1 LILRB2 DEF6 HTR5A ESPL1 SKP2 H2BC12L KLHL1 AMOTL1 CENPN BIRC7 OXT PIGG TMEM31
KLRC2 PPP1R1A ATP6V0D1 SCML1 CD93 FEZF2 EPS8L3 DRD4 SENP1 P2RY1 ZNF773 GOSR2 ZNF559 TRAIP RCC1L REEP4 WIPF3 TBC1D19 ZNF426 MEG3 FILIP1L SRGAP2 SAP18 RELL2 RAI1
LARP6 C1QB NCK1 ICMT DPY19L1 OPRL1 ZDHHC8 PLPP4 SCN3B CSF3 NAPSA CCIN RNF212 RBP7 SENP3 ANLN SH3RF2 WDR6 FEZ1 PTCH1 LMOD1 ATP4B ABCA7 CENPO DFFA
HMGB2 GLIS3 NTRK3 DONSON IGLV2-8 AQP9 TUBA3E LCN12 SLC25A36 GNB4 AGTR2 A3GALT2 PSMD2 GPR32 HMGN2 CCDC14 ASF1B GP1BA OLFML2A FLII IRX4 PCDHA3 FOLR3 KRTAP19-3 TWF2
FCGBP AANAT CGB7 GNG3 MAGEA1 OR1E1 TRAF3IP3 SLC6A19 ZFP1 IFNAR2 GINS2 KCNK4 UNC5CL RAB6A MAP2 ODAM ZC3H13 GNB5 CLIP3 ZNF516 OR2M7 MEGF11 ATP1B3 CIBAR2 FAT3
TSSK2 KHK SERTAD2 USP22 TM2D2 TMEM120A SYT6 CAMK2A STXBP1 DTL SOST JOSD2 OR1K1 COQ10A DMRTC1 MAPK7 CPXCR1 KRTAP10-6 TMCO4 XCL2 POLA2 AGRP ITIH4 TRBC1 UBE2S
FRMD3 WSCD2 OR10W1 SEM1 KRT10-AS1 MAPK8IP3 PIF1 PLEKHA2 KRTAP9-2 TYMS PKD2 RNASE2 ABCB4 SCML4 KIR3DX1 CRTAM KBTBD6 DTX2 ABHD1 OIP5 ANKIB1 YTHDF2 MYL1 HASPIN SPSB2
KPNA4 GBGT1 FCRLB PLXNB3 OR7C2 HAO2 EMILIN2 DFFB SYNPO2 XKR7 TMEM121B ZNF765 RHOJ NCOR1 LMNA STYXL1 KCNC3 DCTN3 FANCD2 LAMA5 CD200 CCT8L2 PIGV PITRM1 DLL3
TOP3A ZNF324 DAZL IFNA14 OR6C74 PIP4K2A CGB2 DISP3 DSPP FFAR3 HOXA5 CDK2 HLA-DRB5 FOXC2 SALL1 PROCR HTR3A KIF23 CD248 ZBTB4 IGHV1-69 SERPINF2 ADGRF3 DUOX1 GLRA4
TNFRSF17 SDK2 BMP3 OR5T2 PANX2 DCT OR2AJ1 KCNB2 HPDL TRIM38 ZCCHC14 SYCE2 SH2D2A MAGEB16 TATDN2 BNIP3 CSF1 PHC1 MYH6 TEK LILRA6 CCDC89 AIFM2 PABIR2 NPHS1
TRIM71 LY6D FAM131A OR2T4 IFNW1 TEAD1 ZNF608 CSF2RB PTCHD1 TRGV5 EVC IL11RA PINK1 A1BG NSUN5 ERCC6L CDCA5 ZNF232 NLRP3 INTS11 TNFSF8 UNC5A MYBL2 ZNF513 MAP1LC3B
FRS3 CUTA PGK2 NICN1 SLC6A18 OR5K1 KRTAP3-1 EDEM2 CYP26C1 TCHHL1 SAMD5 RFPL3S GTSE1 NAGLU NMU TTBK2 UNC119 LATS2 RGS9 VSX2 SLC16A3 SOCS5 CFC1 SPP2 PHACTR3
MET IFT122 SNRK CST2 PRC1 MUSTN1 WDTC1 OR10J5 FOXD2 PITX2 NPAS3 XK CEP250 DYNC1I1 TBC1D25 FKBP9 ALDH3A2 PNMA6A SDC3 HMHB1 CYB5R3 VN1R1 TBC1D10C CES1 SPATA1
NAGS LRRTM3 PFN1 MRPL52 GPRIN2 CEBPE FGF12 NFKBIE NXPH3 PCDHB16 ZNF71 BNC2 CCDC18 MCM5 TWIST1 CLIP4 EXTL1 B3GAT3 PCGF5 KCNJ4 CYP4F22 CENPA CNR1 AATF PRAMEF19
PRAMEF6 ACTRT2 OR2S2 SLAMF1 HAPLN3 FBXO43 RUSC2 CDH3 DGKK IRS4 ATP6V1A CD1C TIMM22 RASSF4 AFF2 SPRY3 P2RY4 WDR62 GPR85 CTBP1 FBXW10B BCL7C NR1H2 UNC93A IMPG2
GPR55 GBP7 STRC GRB14 TMEM89 ELOVL5 MAP3K6 CLDN15 SPANXC SNX4 VAMP3 CKAP2L DLX2 UBB PRR16 LYZL2 ZNF256 ZBTB17 OR2A1 GAS7 SUSD3 MIA HP1BP3 ZNF628 MAPK12
PLA2G10 OR8K3 FAM90A25P GRIN3B COL11A1 OPN1MW NKX2-2 GMPS SAMD4A DMAP1 KBTBD7 THAP10 TPRX1 LASP1 CD1D UBE2J2 KLHL29 RHEBL1 FANCG MPPED2 YY2 GLG1 SLC68A1 ZCCHC13 IFI35
RTL3 NKX1-1 USP40 KRT34 GPX6 RGMA PTPN5 PSMD8 HNRNPC ZNF512 PSMC3 RACGAP1 TRPC3 DERL2 CAPN10 PRAMEF10 FOXC1 MYBL1 FBXL9P SLC25A42 PRSS36 ARHGEF19 SF3B3 KLHDC7A LPIN1
PRY MZF1 CDKN2D CEACAM19 ZBTB12 RIBC2 NMBR SHF NLGN3 SLC66A1 TINF2 GALNT2 HPD GRIK1 CFDP1 CCDC28B SUSD5 NEK3 SNAI3 DDX19B RASIP1 BMP1 CHMP2A TTF2 TUBA3C
TEX14 HPCAL1 ZNF134 SFTPA1 PARK7 NUMBL KCNE4 FCRL6 ZWINT MAGEC3 ADAMTS7 SH2B1 CCL3L1 ROCK2 TERF2 KISS1 PBX4 PSG2 ARPC1B CCDC26 DBX1 CFHR1 C5AR1 TCP11 MAD1L1
PSG9 OR11G2 LETM2 OR8B12 FBXO41 WDR38 P2RY12 SRPX CCNL2 FBLN1 DBNL SLC26A5 NCAPG DPYSL2 SLC47A1 PPP1R3F LCN8 LRRC42 INTS1 TMEM92 EVX2 CLDN22 PXMP2 COL12A1 SLC38A5
LIPN GRAMD1B TRBV3-1 PMM1 STAT5B LCE3A CDK10 ALPK1 FGR SPC25 NRN1L GSTA1 EHD1 RAMP1 CDADC1 LBX2 HYAL4 OC90 DDX11 KCNH2 SH3BGR BRCA2 CDO1 HS3ST3A1 PPM1K
CST4 OR4K15 EID2B PRMT7 PLS3 FKBP10 IL12RB2 RGS17 CASP10 DPPA2 DCLK3 GALNS SEC22A LYNX1 SETD1A GAK NCAPH MAN2B2 ACVR2A CRHR2 F3 ACSM2B NDOR1 ZNF556 RNPS1
PLXDC2 MMD DDX19A COX17 NKX2-5 MUC6 FANCI NEIL3 CD74 TOMM34 SYMPK ADRA1D NPW KCNC2 SQSTM1 VWA3B PCSK2 RIMS4 INHBC MFAP4 REN GNG4 RBP4 SYT2 TMEM59L
ANKS3 KRT42P DEFB123 HBG1 CPB1 ECHDC1 CLLU1-AS1 PAN3 CROCC SMTNL2 PRH1 TK1 NETO2 CEP63 GYPA CEP55 PSMB9 MYO7B MYH2 SLC26A4 HSPA2 NXPH1 SLC5A9 ZSCAN22 GAL3ST4
HOXD8 PSME3 PLCH2 LAMC1 OR5B2 SNAP91 USP12 LCA5 CCNYL2 PLEKHA4 HBQ1 GALNT5 HIF1A AOC3 MT1F GPAT4 CHRNB3 R3HCC1 FABP1 OPRK1 WNT10A DHX38 GPR132 SLC10A3 PGF
TAS1R2 ADD1 APOBEC3F OR5C1 UBE2G1 POPDC2 STATH MCM10 KIFC1 SNTG2 KIR2DL1 CST6 ENG ANAPC2 APOE NR5A2 LYL1 RGS7BP ZNF653 OPN4 OR4C13 PKD1 ZDHHC14 OSMR TPX2
KLHL15 LIFR SELENON IGLV3-9 ZNF784 PDE4A IGHG3 RGL1 MAP1LC3A CLIC2 IGFBPL1 POLN ZDHHC20 MADD COMMD4 MPL OR51M1 OR10Z1 TNNT3 TROAP ADAMTSL5 NSFL1C GPR156 CSAG2 OR2T12
CDCA8 POGLUT3 ARL4C SPOCD1 ROPN1L ZDHHC7 CCL24 GSTO1 STK11IP KIR3DL1 ADAMTS10 TMEM44 RGR SLC7A1 NEK2 ODC1 SPEG QPCT TXNRD1 TMEM39B TGFB1I1 B3GLCT SULT1C3 TTLL5 RFXAP
SSX5 ATPAF2 SPECC1 SNX1 SNX15 SIGLEC15 TBXAS1 MT1M SOX18 NDRG4 PTGER3 JPH2 EVX1 SEPTIN10 HEG1 VWA1 C1QL1 AOC2 CFAP65 KRTAP10-1 TBX1 CSH1 RNF166 PIWIL2 FRMPD4
SYT3 EDNRA C1QTNF7 THRA CACNG5 FADS6 DLGAP3 MAP6D1 PRAMEF7 HDAC10 KRTAP10-4 SP2 GAB4 NCKIPSD ARSD ESCO2 NDUFB4 EEF1AKMT1 DSE DMBT1 VCL MYH16 CA5A PPM1H HRNR
HTR3D PCDH19 DEFB119 RTL1 POU6F1 PIP5KL1 TTC7A MFAP1 SVEP1 ZC3H12D OR5H14 HMCN2 ZFAND2B ANGPTL6 RP9 COX6A2 USP49 GPX1 GLI2 MDC1 OGDH DERA NBL1 CYB5D2 DPYSL5
PHKG2 CDK5RAP2 HIF3A ANKRD27 HTR7 NLRC5 MAFG NPC2 LAIR2 ELOA3P SEC13 CD300E ADAMTS14 MUC8 RIT1 SPR GALNTL5 PEX14 RBP3 TSPAN11 SLC25A27 ARL13B GAGE1 EPB41L2 OR6C2
UHRF1 PAQR9 AARS1 CXCL14 TRAF2 HLA-DRB1 NDE1 CHRNE HTR1E ASMTL CNFN WDHD1 PLCXD3 GSS TRH GPR161 IL22RA1 NOTUM PUSL1 SMOC2 RAD54L2 XIRP2 FZD6 GABARAPL1 RPTN
MRAP DEFB124 CNDP1 UCN LMTK1 SPHK1 GRIK5 NOG SLC12A4 LRTM2 PIR CSTF2T GPR78 KLK14 CMA1 VSIG8 SLC6A7 NT5DC4 GBX1 FGF11 GPATCH8 ZNF445 CNGA4 RELT YBX2
DEK ARHGAP45 RIC8B EXOSC8 TIPARP OLIG1 PPP2R3A EHBP1L1 FBXW10 GDNF CDC7 HOXA10 AMELY FNDC3A RIBC1 TIMD4 ZFYVE28 ZNF18 STX12 CLECL1 TCERG1L ELK1 EDEM1 PI4K2B HBG2
TRIM43 CXCR3 ARC AKR1C8 SNX22 CALCB PLB1 CCDC116 RCSD1 KRTAP10-8 PCBP3 PXT1 SHOX2 MRPS22 SSNA1 THOC6 USP43 PFN4 HAS3 SLC7A5 MEF2B GIT2 BCR IL17C TICAM1
KRTAP9-8 CYLD KCNIP3 THAP7 ADAM33 PRKAG3 KLRF1 ZNF584 GBP6 FAM27E5 SAMD14 DDO AMDHD1 IGLV7-43 WTIP TSKU ADM KLRC3 KRT27 PSG3 DNAH2 APOC1 RCCD1 BLVRA RIN3
THSD7A OR4K2 IFNA17 CDK4 OR6B1 FOXRED2 OR13D1 CCR7 DCX DYRK3 SGMS2 LDB2 MAP7D1 SLC16A14 LRRC49 SLFNL1 RTN1 ANKK1 GOT2 GSK3B GOT1L1 CD40 PLEKHM1 CYP2A13 PCDHB11
MBTPS1 OR7A5 ALG10B STARD6 KRTAP9-9 NEK11 SPN ZNF497 PLCE1 PSMB6 SFTPB HSBP1 RHBDL1 MSTN ZNF580 DUOXA2 SPANXN5 KRT33B CHRND AKR1C4 BTN2A2 ACADS GZMB TAX1BP3 LPA
COL5A2 LRRC4 DUSP9 LIPJ GRIN2B ATXN7L3 SIN3B TGFB2 LAMB1 LEP REV1 G6PC3 DNAJC8 ARSA ANKRD6 STARD8 IL18RAP ADGRB3 SCN2B ADAMTSL2 PPP2R2C ZNF266 ZNF639 DOT1L KCNE5
TBC1D10B SLC25A34 WDR5B OR10J3 EDN3 TBC1D5 TSHB KCNN1 KRT38 SOX1 GCM1 NSD3 RAB4B IL2RA LCAT OR10K1 DPYS BARX1 CIBAR1 GRIP2 MT1B PTPRN RHOXF2B ADAMTS1 CDC25A
MFNG LIM2 KLF14 NKIRAS1 TMCC2 NPM2 OR4F5 AP1G1 XPO6 WASF2 DPM2 CCND2 SSH1 SLC22A8 AKAP10 ASB10 DTNB LGR6 H2BC1 KCNJ9 TBXT PPP1R3E TCF23 ALOX12 RCAN3
KRT3 SSX9P AFAP1L1 PHETA2 RIMS3 NLRP10 HES7 EXOSC10 MARCHF4 MYLK MARCKS TAF3 CHAF1B IGFBP4 PCSK1N LDLRAD2 COL6A2 LRRC52 TTC21A ZNF85 TREH IL31RA MAP3K15 TSPAN4 ITGAD
XKR6 TNS2 TMEM35A POLR2E FOXF1 RAB11FIP5 MAP2K3 LCE1F HTRA1 CIAPIN1 SEMG1 NEU2 CLDN6 RHBDL2 PRRT2 HCLS1 CEP126 MKI67 DMTF1 IRAK1 ZNF655 PCGF3 CLXN ZNF286A KIR3DL2
CHRNA2 PHKG1 KARS1 DDI1 SPARCL1 H1-9P LGR5 ZNF594 MYCNOS STX1A RAD9B FILIP1 SHE PEMT ATP2C1 NTRK2 MAF RFC4 FXYD6 ADGRG5 GRM4 ST6GALNAC3 TIMP2 HSD17B3 CLCNKB
KPNA3 PRAM1 LRRC55 ASPHD1 FER1L5 KCNQ1DN COG4 KLHDC3 TMED6 REXO1 KIF1B RIMS2 KRABD2 HOXA3 HS3ST1 RAB38 PPM1E MLC1 MAP4K1 CALR GALR2 TRPM3 IGHA2 FTMT CEP152
CENPI UBP1 OR2T1 FIGNL1 STOML1 TGFB1 GDAP1L1 DGKZ SPRR2E KCNQ2 FAM76A TNFAIP6 RAF1 GFOD2 REEP2 GFRA1 OR10V1 OR10AD1 TBX15 ROBO4 MT1H ARFGAP3 OR10A2 PDE9A DNAH12
PLA2G1B SMAD9 CD59 PCDH7 LUZP1 IGKV4-1 CHRFAM7A KRTAP10-12 ADAMTSL4 GDF5 REG3A ZNF471 CAPN3 KRTAP12-2 MDGA1 NPR2 SDC2 TRIM2 PAF1 GYG1 HAVCR2 CST11 NUFIP1 B4GALNT3 TBX18
SH2D5 SHANK3 PYY2 COX8C JAKMIP1 CLEC1A NRG3 IL1B PCP2 SH3BP1 CNBP LAMC3 BTNL2 PLSCR4 SGIP1 BST1 DRP2 RFX2 LYPD1 ZNF66 KRTAP4-7 PHYHD1 CST1 CXXC1 SFXN5
AKR1C1 ABCC6 IFNA21 AKR1C2 KRTAP4-9 GLB1L SERPINB4 YWHAE LRRC20 MEA1 TCF21 RNF215 PDZRN4 LAMA3 ITPKA OTOG PKN1 CR1L KIF6 CLEC4GP1 H4C1 COL7A1 OTOA P2RX7 MT3
SPP1 STAT5A ARMC5 CHST10 FBXW12 IGLV3-21 GDF1 RAB40A SH2D6 MED22 PDZD7 PDGFRB CLEC9A SSX7 H1-4 HDAC8 TTLL2 ZBTB48 TBC1D3B STYK1 ATR MYCBPAP APH1B HRG MT1A
TCEAL7 HGSNAT TTLL9 OR13C3 MTMR7 BAHCC1 MCM3 PAX6 TBC1D14 CD177 SLC7A14 ANKAR DLK2 MPDZ LOX IFT88 TAMALIN SSRP1 TUBB2A RNF157 TCHH GLI1 CCDC144A NRCAM ALOX12P2
ALPK2 PLA2G4E SPRR2A ADAM23 POP5 AKR1C3 CCDC93 TTC28 MAML2 PNMA6B COL18A1 GZF1 H2BP1 IL1A RNASE7 UROD PRAMEF17 FAM111B MAPRE2 SFRP1 TBC1D3 PHACTR4 SSX8P MRC2 MDFI
ATAD2 PIK3CD MYH15 STARD7 SLC35F1 SIRPB2 ZMYM3 CALCRL GPR135 SSX1 PRDM6 MRC1 H2BC13 ACP4 MED24 SAR1A COL25A1 ANTXR1 CAV2 ATAD3C OR2T11 CD86 NPBWR1 LAPTM5 ZNF135
CYP39A1 MDK BCL11B SMC2 ELN TUBB6 VAT1 KIF4B PPP2R2A PRKCE MEX3B PLXDC1 LRRC23 C1S COL20A1 LILRA3 RELN FHAD1 SPTB RAB9B DENND2A SKI CEACAM3 PI16 ZNF80
FBXO42 POMZP3 CACNA1B TRPC1 KRTAP4-3 ADGRL3 NPY5R KLHL6 EFHD2 CALCR ADAMTS3 KLF7 CXCL6 UBR4 RNF13 DGKQ CCDC80 KNCN TBX20 IL15RA CMTM7 NHLH2 ALPG ZNF530 CITED4
ITM2C PLCL1 FOXJ2 KNL1 RBBP7 FBXO47 APOBEC3C NUP58 NRIP3 NCR1 SIVA1 TSSK6 GDF6 ADGRF5 SPAG4 CLCNKA IGF2BP3 FBXL8 ACSL4 PAK6 ARSL NRG1 FCN2 RGL3 HEYL
SCAP FBXL18 FRAS1 APLP1 PCDHB13 PABIR3 SLC9A9 DHRS9 ACVR1C FZD8 F13A1 DUX4 TAFA3 CAMK2B NWD1 DDC DCLRE1C CFHR3 KPRP ADAMTSL1 IL1RAPL2 PRDM8 UNC119B WBP4 TPP1
MYL6 GLOD5 DNMT1 DAPL1 SPSB4 YKT6 IGLV1-36 DNAJB5 LOXL2 UGT1A1 LMAN2L ROR1 CHIA CD274 GPHA2 CYYR1 SATB1 LRRK2 NXPH4 GJA9 LRRK1 CCDC144BP PAWR MC1R ZC3H12B
RHOBTB1 GABRD DCTN2 ZNF423 PGLYRP1 MCM8 UPF3B CAPRIN2 CD14 PSMB3 ARSI SGTB MMP28 DRD5P2 CDT1 PRPS1 ARHGAP23 CX3CL1 ZSCAN18 HORMAD1 PTCH2 PANK4 AIP RFLNB CTF1
KRTAP10-3 MAPKBP1 CTSW MAP4K2 ATP2A1 STK17A NIBAN1 SYT1 LY6K VN1R5 PGA5 SPAG11B NINJ2 NXNL1 MAP2K6 RBMS3 KRT31 COL9A2 PSKH1 QTGAL CDH5 PIM1 ABCG2 HES3 ALOX15
ULBP2 NSUN7 ARHGAP22 IGHMBP2 ALDH1L2 HCP5 ZNF689 PLEKHB1 PRUNE2 FOXB2 OR2T10 LXN CCDC85A CPXM2 TBC1D3C MED27 ANK2 IGFBP6 HUS1B NTSR2 ZNF501 FAM78B MED11 BOC LIX1L
RPS6KA1 HACD4 ZNF229 LRRC37A2 FES PALM2AKAP2 DENND2C SULT4A1 ST8SIA1 ARL10 NECTIN3 SCTR RGS2 TGFA SOCS2 DOCK10 LRP2BP AGBL2 SLFN13 USF2 TOX2 GSC GCNT4 TRPV4 HMOX1
TEX13A CCDC191 WWP2 FUNDC2 FBXO17 HES2 BPI FHOD3 RBM23 PRG2 CTBP2 CPLX2 ZNF534 PDRG1 PRSS16 MAGEA3 STOX2 TUB ADRM1 CYBA FSTL1 SAMD11 OR5B21 HOXC12 EIF4G3
ALPI ANAPC11 CDY1B CCDC88A CCN2 RAVER1 KCNAB2 MPP1 EMP3 RHO AGBL1 KPTN CCBE1 ELOVL4 PHOX2A MSN FOSL1 NAV3 ADAM28 MT1E FCER1G TCIRG1 KIRREL1 RANBP1 RAC2
TP63 ZNF547 POPDC1 CAND2 SLFN12 SLC16A7 IGF2BP2 PCOLCE2 ITGB8 LYN APBA2 GABRE PTGES MMP14 CDH13 AKAP6 CCDC62 CYP4F11 B4GALNT1 B3GNT5 AKR1B1 NLRP2 CDRT15 TLX1 CPNE8
GBP4 ETS1

Gene set: HCC2218
disease: primary ductal carcinoma (Cell Line Ontology, CLO_0003652)
